Elevated expression in Cytotrophoblasts (cell type)
Homo sapiens, Human Protein Atlas

Genes (565):
- PISD: (cell type enhanced, 319.7 nCPM)
- XAGE2: (group enriched, 1044.2 nCPM)
- TCEAL9: (cell type enhanced, 1283.0 nCPM)
- MCRIP2: (cell type enhanced, 246.1 nCPM)
- SOWAHD: (cell type enhanced, 7.5 nCPM)
- GNA12: (cell type enhanced, 308.8 nCPM)
- P2RY2: (cell type enhanced, 21.2 nCPM)
- CDCA3: (cell type enhanced, 32.5 nCPM)
- MORC4: (cell type enhanced, 500.6 nCPM)
- ZNG1A: (cell type enhanced, 124.2 nCPM)
- CENPN: (cell type enhanced, 57.4 nCPM)
- IGFL2: (cell type enhanced, 2.8 nCPM)
- SPDYE2: (cell type enhanced, 108.2 nCPM)
- ERVW-1: (group enriched, 306.9 nCPM)
- TEAD4: (cell type enhanced, 85.0 nCPM)
- SLC52A3: (cell type enhanced, 48.5 nCPM)
- SLC2A1: (cell type enhanced, 987.3 nCPM)
- TMC1: (cell type enhanced, 145.0 nCPM)
- SEMA6A (semaphorin 6A): (cell type enhanced, 328.2 nCPM)
- EDARADD: (cell type enhanced, 87.2 nCPM)
- H3C12: (cell type enhanced, 39.7 nCPM)
- HPDL: (cell type enhanced, 42.4 nCPM)
- SEMA6D: (cell type enhanced, 529.5 nCPM)
- GABARAPL1: (cell type enhanced, 380.8 nCPM)
- ZFAT: (cell type enhanced, 315.6 nCPM)
- CDK2: (group enriched, 120.3 nCPM)
- C1orf115 (chromosome 1 open reading frame 115): (cell type enhanced, 84.7 nCPM)
- ALDH7A1: (cell type enhanced, 792.4 nCPM)
- CSF2RA: (cell type enhanced, 425.8 nCPM)
- PSMD3: (cell type enhanced, 195.8 nCPM)
- ENOPH1: (cell type enhanced, 117.9 nCPM)
- SLC61A1: (cell type enhanced, 44.6 nCPM)
- ORC6: (cell type enhanced, 45.5 nCPM)
- SLC10A3: (cell type enhanced, 52.4 nCPM)
- GSTA3: (cell type enhanced, 324.9 nCPM)
- SLC19A3: (cell type enhanced, 137.2 nCPM)
- PRSS22 (serine protease 22): (cell type enhanced, 20.8 nCPM)
- FOLR1: (cell type enhanced, 460.0 nCPM)
- APEX2: (cell type enhanced, 58.0 nCPM)
- HMGA1 (high mobility group AT-hook 1): (cell type enhanced, 1095.7 nCPM)
- DOLK: (cell type enhanced, 30.5 nCPM)
- SLC27A2: (cell type enhanced, 406.2 nCPM)
- DLX5 (distal-less homeobox 5): (group enriched, 199.2 nCPM)
- UBE2C: (cell type enhanced, 134.4 nCPM)
- RUMY3: (cell type enhanced, 2.5 nCPM)
- MICALL1: (cell type enhanced, 67.3 nCPM)
- UBL7: (cell type enhanced, 48.0 nCPM)
- CIAPIN1: (cell type enhanced, 117.9 nCPM)
- PARP1: (cell type enhanced, 606.2 nCPM)
- TINAGL1: (group enriched, 1416.5 nCPM)
- ZNF488: (cell type enhanced, 7.7 nCPM)
- MCM3: (cell type enhanced, 155.9 nCPM)
- PLPP6: (cell type enhanced, 24.1 nCPM)
- DPPA4: (cell type enhanced, 30.7 nCPM)
- TRIML2: (cell type enhanced, 20.4 nCPM)
- SLC25A1 (solute carrier family 25 member 1): (cell type enhanced, 164.0 nCPM)
- GPX8: (cell type enhanced, 58.0 nCPM)
- QPRT: (cell type enhanced, 487.9 nCPM)
- CAPN1: (cell type enhanced, 293.2 nCPM)
- BIRC5: (cell type enhanced, 83.9 nCPM)
- UBE2T: (cell type enhanced, 88.1 nCPM)
- GSDME: (cell type enhanced, 213.4 nCPM)
- GGCT: (cell type enhanced, 501.9 nCPM)
- ANXA5: (cell type enhanced, 1348.3 nCPM)
- BCAP31: (cell type enhanced, 513.3 nCPM)
- COLEC12: (cell type enhanced, 496.5 nCPM)
- CDCA7: (cell type enhanced, 56.6 nCPM)
- MAGEA8: (group enriched, 88.4 nCPM)
- FBN2: (cell type enhanced, 1452.5 nCPM)
- TINCR: (cell type enhanced, 173.9 nCPM)
- STRA8: (cell type enhanced, 5.9 nCPM)
- VWA1: (cell type enhanced, 334.0 nCPM)
- PAK6: (cell type enhanced, 67.8 nCPM)
- VSIR: (cell type enhanced, 409.1 nCPM)
- ZSCAN10: (cell type enhanced, 2.4 nCPM)
- SERINC2: (cell type enhanced, 594.1 nCPM)
- OR2F1: (group enriched, 3.5 nCPM)
- PAGE4: (group enriched, 16497.9 nCPM)
- SIRAL2: (cell type enhanced, 137.7 nCPM)
- DHRS13: (cell type enhanced, 34.7 nCPM)
- EPO (erythropoietin): (cell type enhanced, 3.2 nCPM)
- DDX43: (cell type enhanced, 28.9 nCPM)
- CALHM4: (cell type enhanced, 37.1 nCPM)
- DSN1: (cell type enhanced, 87.2 nCPM)
- ZAN: (cell type enhanced, 12.1 nCPM)
- SLC2A8: (cell type enhanced, 98.5 nCPM)
- TMEM69: (cell type enhanced, 72.2 nCPM)
- CYP2J2: (cell type enhanced, 134.8 nCPM)
- GRAMD1B (GRAM domain containing 1B): (cell type enhanced, 362.6 nCPM)
- STEAP3: (cell type enhanced, 46.4 nCPM)
- CDK7: (cell type enhanced, 108.7 nCPM)
- MRPL10 (mitochondrial ribosomal protein L10): (cell type enhanced, 107.2 nCPM)
- TMPRSS13: (cell type enhanced, 18.0 nCPM)
- RNF135: (cell type enhanced, 63.1 nCPM)
- VGLL1: (group enriched, 1559.2 nCPM)
- C8orf58: (cell type enhanced, 28.3 nCPM)
- NPM3: (cell type enhanced, 110.9 nCPM)
- SLC29A2: (cell type enhanced, 64.0 nCPM)
- RTL8B: (cell type enhanced, 128.0 nCPM)
- AVPI1: (cell type enhanced, 194.9 nCPM)
- SCARA3: (cell type enhanced, 70.1 nCPM)
- ZNF763: (cell type enhanced, 10.3 nCPM)
- EIF3F: (cell type enhanced, 706.2 nCPM)
- IDH2: (cell type enhanced, 988.6 nCPM)
- NUSAP1: (cell type enhanced, 5.0 nCPM)
- ENSG00000285471: (cell type enhanced, 5.8 nCPM)
- PSRC1: (cell type enhanced, 19.8 nCPM)
- POTEF: (cell type enhanced, 7.1 nCPM)
- PSMA4: (cell type enhanced, 555.5 nCPM)
- STS (steroid sulfatase): (cell type enhanced, 139.8 nCPM)
- PEF1: (cell type enhanced, 186.0 nCPM)
- RGPD1: (cell type enhanced, 47.5 nCPM)
- DDA1: (cell type enhanced, 151.9 nCPM)
- CNPY4: (cell type enhanced, 46.2 nCPM)
- MYCL: (cell type enhanced, 43.5 nCPM)
- XRCC6: (cell type enhanced, 478.1 nCPM)
- B3GNT3: (cell type enhanced, 114.9 nCPM)
- PSMB5: (cell type enhanced, 476.5 nCPM)
- MOV10: (cell type enhanced, 66.1 nCPM)
- CKMT1A: (cell type enhanced, 93.7 nCPM)
- SLC67A1: (cell type enhanced, 90.9 nCPM)
- SMYD2: (cell type enhanced, 271.3 nCPM)
- IGDCC3: (cell type enhanced, 156.4 nCPM)
- USP27X: (cell type enhanced, 57.8 nCPM)
- RPS6KA4: (cell type enhanced, 85.6 nCPM)
- MYORG: (cell type enhanced, 72.6 nCPM)
- AURKB: (cell type enhanced, 46.7 nCPM)
- KCNG1: (cell type enhanced, 73.0 nCPM)
- EGFR: (cell type enhanced, 1190.3 nCPM)
- CDPF1: (cell type enhanced, 14.8 nCPM)
- MAGEA4 (MAGE family member A4): (cell type enhanced, 18.0 nCPM)
- TMEM150A: (cell type enhanced, 173.2 nCPM)
- PHLDA2: (cell type enhanced, 3200.8 nCPM)
- SYNE4: (cell type enhanced, 43.5 nCPM)
- ERP29 (endoplasmic reticulum protein 29): (cell type enhanced, 592.8 nCPM)
- CDIPT: (cell type enhanced, 146.5 nCPM)
- MBNL3: (cell type enhanced, 472.5 nCPM)
- TMEM109: (cell type enhanced, 146.2 nCPM)
- NAGA: (cell type enhanced, 54.1 nCPM)
- ERVMER34-1: (group enriched, 101.1 nCPM)
- CPT2: (cell type enhanced, 107.9 nCPM)
- TUSC3: (cell type enhanced, 725.5 nCPM)
- MRFAP1: (cell type enhanced, 657.3 nCPM)
- PTGES: (cell type enhanced, 144.4 nCPM)
- DDOST: (cell type enhanced, 403.7 nCPM)
- VPS25: (cell type enhanced, 154.8 nCPM)
- ZFYVE19: (cell type enhanced, 95.0 nCPM)
- PPIL1: (cell type enhanced, 71.2 nCPM)
- B4GAT1: (cell type enhanced, 66.1 nCPM)
- YIPF1: (cell type enhanced, 101.0 nCPM)
- KDF1: (cell type enhanced, 38.3 nCPM)
- MPP7: (cell type enhanced, 381.2 nCPM)
- CLMB: (cell type enhanced, 99.9 nCPM)
- DUSP9: (group enriched, 1517.6 nCPM)
- DLX3: (group enriched, 45.0 nCPM)
- FAM184A: (cell type enhanced, 228.5 nCPM)
- RFC4 (replication factor C subunit 4): (cell type enhanced, 51.9 nCPM)
- GSTA4: (cell type enhanced, 390.3 nCPM)
- MCM2 (minichromosome maintenance complex component 2): (cell type enhanced, 77.1 nCPM)
- RAD51: (cell type enhanced, 43.3 nCPM)
- HIC2: (cell type enhanced, 49.6 nCPM)
- UBASH3B: (cell type enhanced, 268.7 nCPM)
- ISCU: (cell type enhanced, 558.0 nCPM)
- SLC29A3: (cell type enhanced, 57.1 nCPM)
- ADAMTS6: (cell type enhanced, 142.4 nCPM)
- IFI6: (group enriched, 2859.5 nCPM)
- ETV7: (cell type enhanced, 37.5 nCPM)
- IL10RB: (cell type enhanced, 44.8 nCPM)
- PDHB: (cell type enhanced, 205.1 nCPM)
- PSMD4: (cell type enhanced, 396.5 nCPM)
- LSM3: (cell type enhanced, 459.5 nCPM)
- ECHDC3: (cell type enhanced, 105.2 nCPM)
- CLTA: (cell type enhanced, 1160.4 nCPM)
- CHST14: (cell type enhanced, 55.3 nCPM)
- HSPD1: (cell type enhanced, 1003.7 nCPM)
- HEXB: (cell type enhanced, 596.9 nCPM)
- TSR2: (cell type enhanced, 118.9 nCPM)
- FOXO4: (group enriched, 317.0 nCPM)
- THOC6: (cell type enhanced, 123.4 nCPM)
- MFAP5: (cell type enhanced, 114.3 nCPM)
- DPP4 (dipeptidyl peptidase 4): (cell type enhanced, 202.9 nCPM)
- CHST12: (cell type enhanced, 134.4 nCPM)
- CAMK2G: (cell type enhanced, 361.1 nCPM)
- SLC27A6: (cell type enhanced, 97.2 nCPM)
- GJB7: (cell type enhanced, 24.6 nCPM)
- IGF2BP3: (cell type enhanced, 295.3 nCPM)
- C1orf174: (cell type enhanced, 68.3 nCPM)
- CDT1: (cell type enhanced, 57.8 nCPM)
- TMEM115 (transmembrane protein 115): (cell type enhanced, 67.2 nCPM)
- ATP5F1B: (cell type enhanced, 974.9 nCPM)
- MRPS28: (cell type enhanced, 75.3 nCPM)
- KRT18: (cell type enhanced, 3515.5 nCPM)
- ADPRS: (cell type enhanced, 99.6 nCPM)
- AAAS: (cell type enhanced, 70.4 nCPM)
- KCNN4: (cell type enhanced, 282.4 nCPM)
- FN3KRP: (cell type enhanced, 122.1 nCPM)
- PIR: (cell type enhanced, 171.3 nCPM)
- TFAP2A: (cell type enhanced, 344.5 nCPM)
- KIFC1: (cell type enhanced, 8.9 nCPM)
- EIF1AY: (cell type enhanced, 155.4 nCPM)
- PMVK: (cell type enhanced, 294.2 nCPM)
- TMEM139: (cell type enhanced, 37.2 nCPM)
- METTL21C: (cell type enhanced, 4.8 nCPM)
- SLC31A2: (cell type enhanced, 119.5 nCPM)
- LSR: (cell type enhanced, 246.0 nCPM)
- HMGB2: (cell type enhanced, 540.2 nCPM)
- L1TD1: (cell type enhanced, 162.1 nCPM)
- GPR87: (cell type enhanced, 67.3 nCPM)
- EXTL2: (cell type enhanced, 304.4 nCPM)
- HRCT1: (cell type enhanced, 28.8 nCPM)
- PIDD1: (cell type enhanced, 35.9 nCPM)
- SLC35B2 (solute carrier family 35 member B2): (cell type enhanced, 68.7 nCPM)
- RASA1: (cell type enhanced, 637.9 nCPM)
- MDFI: (cell type enhanced, 272.0 nCPM)
- CCNDBP1: (cell type enhanced, 414.8 nCPM)
- ADGRG1: (cell type enhanced, 276.2 nCPM)
- DLX6: (cell type enhanced, 38.2 nCPM)
- GPR143: (cell type enhanced, 56.9 nCPM)
- PKIB: (cell type enhanced, 810.5 nCPM)
- TEX30: (cell type enhanced, 153.7 nCPM)
- TYMS: (cell type enhanced, 116.8 nCPM)
- SLC38A9: (cell type enhanced, 382.3 nCPM)
- SPESP1-NOX5: (cell type enhanced, 7.3 nCPM)
- KRT7: (cell type enhanced, 1975.3 nCPM)
- PRSS16: (cell type enhanced, 49.0 nCPM)
- ISM2: (cell type enhanced, 334.1 nCPM)
- PSMA3: (cell type enhanced, 469.6 nCPM)
- SUOX: (cell type enhanced, 44.9 nCPM)
- TGM2: (cell type enhanced, 399.8 nCPM)
- TAC3: (cell type enhanced, 11.8 nCPM)
- AAMP: (cell type enhanced, 190.5 nCPM)
- IDH1: (cell type enhanced, 401.9 nCPM)
- NREP: (cell type enhanced, 175.7 nCPM)
- IGF2: (cell type enhanced, 92.5 nCPM)
- CKMT1B: (cell type enhanced, 165.9 nCPM)
- TOR2A: (cell type enhanced, 45.5 nCPM)
- CPSF4: (cell type enhanced, 73.9 nCPM)
- PRDX3: (cell type enhanced, 371.8 nCPM)
- CDO1: (group enriched, 439.1 nCPM)
- P2RY6: (cell type enhanced, 230.6 nCPM)
- MRPS7: (cell type enhanced, 231.3 nCPM)
- RPS4Y1: (cell type enhanced, 627.1 nCPM)
- SIAH1: (cell type enhanced, 301.7 nCPM)
- HMGN3: (cell type enhanced, 1176.7 nCPM)
- OR56A3: (cell type enhanced, 3.7 nCPM)
- ATP5F1A: (cell type enhanced, 909.5 nCPM)
- PIP4P1 (phosphatidylinositol-4,5-bisphosphate 4-phosphatase 1): (cell type enhanced, 93.2 nCPM)
- NXPH4: (cell type enhanced, 39.4 nCPM)
- PCNA: (cell type enhanced, 191.3 nCPM)
- BCL2L12: (cell type enhanced, 84.6 nCPM)
- UCP1: (cell type enhanced, 1.9 nCPM)
- ZNF823: (cell type enhanced, 81.7 nCPM)
- CASTOR1: (cell type enhanced, 88.4 nCPM)
- TSPAN13: (cell type enhanced, 376.2 nCPM)
- CTSV: (cell type enhanced, 136.4 nCPM)
- CARD18: (cell type enhanced, 141.8 nCPM)
- FBLN1: (cell type enhanced, 845.8 nCPM)
- ARL6IP6 (ARF like GTPase 6 interacting protein 6): (cell type enhanced, 220.3 nCPM)
- MRPL4: (cell type enhanced, 228.6 nCPM)
- MINAR2: (cell type enhanced, 4.3 nCPM)
- EPHB4: (cell type enhanced, 106.0 nCPM)
- VSTM5: (cell type enhanced, 76.4 nCPM)
- RNF26: (cell type enhanced, 49.1 nCPM)
- MANSC4: (cell type enhanced, 6.8 nCPM)
- CDC6: (cell type enhanced, 27.3 nCPM)
- GRAMD2A: (cell type enhanced, 223.0 nCPM)
- SLC29A1: (cell type enhanced, 266.7 nCPM)
- DEGS1: (cell type enhanced, 361.6 nCPM)
- MCM7 (minichromosome maintenance complex component 7): (cell type enhanced, 156.6 nCPM)
- ERVH48-1: (group enriched, 164.7 nCPM)
- KANK4: (cell type enhanced, 197.5 nCPM)
- DEPDC1: (cell type enhanced, 23.9 nCPM)
- KIF23 (kinesin family member 23): (cell type enhanced, 41.7 nCPM)
- TRMT112: (cell type enhanced, 583.6 nCPM)
- ARID3A: (cell type enhanced, 291.4 nCPM)
- CSRP2: (cell type enhanced, 331.4 nCPM)
- ZWINT: (cell type enhanced, 80.0 nCPM)
- LAMA5: (cell type enhanced, 146.2 nCPM)
- TRIAP1: (cell type enhanced, 147.9 nCPM)
- EOLA2: (cell type enhanced, 60.6 nCPM)
- FAM3B (FAM3 metabolism regulating signaling molecule B): (cell type enhanced, 416.6 nCPM)
- ACADS: (cell type enhanced, 100.9 nCPM)
- CKS1B: (cell type enhanced, 147.4 nCPM)
- DFFA: (cell type enhanced, 117.1 nCPM)
- FAM89A: (cell type enhanced, 242.5 nCPM)
- CTSL: (cell type enhanced, 1155.5 nCPM)
- PLEKHF1: (cell type enhanced, 78.9 nCPM)
- FDXR: (cell type enhanced, 65.0 nCPM)
- MAGED1: (cell type enhanced, 425.4 nCPM)
- NPL: (cell type enhanced, 232.1 nCPM)
- TFAP2C: (cell type enhanced, 116.2 nCPM)
- SNRPD1: (cell type enhanced, 483.6 nCPM)
- MAGEF1: (cell type enhanced, 124.1 nCPM)
- MYO7A: (cell type enhanced, 57.4 nCPM)
- ISL1: (cell type enhanced, 57.0 nCPM)
- LARGE2: (group enriched, 331.3 nCPM)
- MTG1: (cell type enhanced, 81.0 nCPM)
- MAD2L1 (mitotic arrest deficient 2 like 1): (cell type enhanced, 53.8 nCPM)
- SMAGP: (cell type enhanced, 1624.2 nCPM)
- APMAP: (cell type enhanced, 391.8 nCPM)
- TRIM60: (cell type enhanced, 6.1 nCPM)
- RBM42: (cell type enhanced, 234.4 nCPM)
- ARL15: (cell type enhanced, 1518.6 nCPM)
- F5: (cell type enhanced, 122.6 nCPM)
- COQ5: (cell type enhanced, 89.8 nCPM)
- ECI2: (cell type enhanced, 373.9 nCPM)
- SLC19A1: (cell type enhanced, 207.5 nCPM)
- PTRHD1: (cell type enhanced, 238.7 nCPM)
- UMPS (uridine monophosphate synthetase): (cell type enhanced, 86.3 nCPM)
- ATP6V1B1: (cell type enhanced, 42.2 nCPM)
- TPST2: (cell type enhanced, 245.4 nCPM)
- EFEMP1: (cell type enhanced, 1819.7 nCPM)
- FBXO27: (cell type enhanced, 77.2 nCPM)
- RBBP7: (cell type enhanced, 529.8 nCPM)
- MCM10: (cell type enhanced, 17.2 nCPM)
- ATP1A4: (cell type enhanced, 36.5 nCPM)
- NSG1: (cell type enhanced, 140.7 nCPM)
- PSMB2 (proteasome 20S subunit beta 2): (cell type enhanced, 483.9 nCPM)
- MCUB: (cell type enhanced, 195.9 nCPM)
- ITIH5: (cell type enhanced, 477.9 nCPM)
- PSMB1: (cell type enhanced, 1014.3 nCPM)
- SLC28A2: (cell type enhanced, 20.1 nCPM)
- MRPL27: (cell type enhanced, 279.6 nCPM)
- CDK5: (cell type enhanced, 31.6 nCPM)
- OLR1: (group enriched, 590.9 nCPM)
- EVA1A: (cell type enhanced, 71.8 nCPM)
- AP1S3 (adaptor related protein complex 1 subunit sigma 3): (cell type enhanced, 85.0 nCPM)
- LZTS1: (cell type enhanced, 19.8 nCPM)
- NRK: (cell type enhanced, 295.4 nCPM)
- KIF20A: (cell type enhanced, 13.3 nCPM)
- CCDC51: (cell type enhanced, 46.8 nCPM)
- NELFCD: (cell type enhanced, 167.2 nCPM)
- ZNF354B (zinc finger protein 354B): (cell type enhanced, 43.7 nCPM)
- COL21A1: (cell type enhanced, 147.1 nCPM)
- PRELID1: (cell type enhanced, 890.0 nCPM)
- SLC25A6: (cell type enhanced, 1900.0 nCPM)
- TOE1 (target of EGR1, exonuclease): (cell type enhanced, 45.9 nCPM)
- RNASEH2A: (cell type enhanced, 7.1 nCPM)
- CCR7: (cell type enhanced, 164.5 nCPM)
- PAXX: (cell type enhanced, 172.9 nCPM)
- PSMC3: (cell type enhanced, 315.0 nCPM)
- DNMT1 (DNA methyltransferase 1): (cell type enhanced, 570.4 nCPM)
- FOXI3: (cell type enhanced, 5.2 nCPM)
- PHYH: (cell type enhanced, 189.9 nCPM)
- PEG10: (cell type enhanced, 2584.1 nCPM)
- MLLT1: (cell type enhanced, 697.4 nCPM)
- GATA3: (cell type enhanced, 374.2 nCPM)
- ERGIC3: (cell type enhanced, 566.5 nCPM)
- LYPLA2: (cell type enhanced, 78.0 nCPM)
- GPC3: (cell type enhanced, 103.0 nCPM)
- NEDD4: (cell type enhanced, 178.2 nCPM)
- SLC39A1: (cell type enhanced, 64.6 nCPM)
- USP43: (cell type enhanced, 171.4 nCPM)
- NUDT22: (cell type enhanced, 133.3 nCPM)
- TAF6: (cell type enhanced, 84.5 nCPM)
- MPP1: (cell type enhanced, 528.4 nCPM)
- TOMM34: (cell type enhanced, 163.4 nCPM)
- ILDR1: (cell type enhanced, 28.3 nCPM)
- SP6: (cell type enhanced, 70.2 nCPM)
- AKR1B1: (cell type enhanced, 1274.3 nCPM)
- FADD: (cell type enhanced, 93.4 nCPM)
- VAMP8: (cell type enhanced, 1144.3 nCPM)
- ECH1: (cell type enhanced, 384.9 nCPM)
- ATIC: (cell type enhanced, 213.6 nCPM)
- LIN28B (lin-28 RNA binding posttranscriptional regulator B): (cell type enhanced, 241.4 nCPM)
- CLEC1A: (cell type enhanced, 69.3 nCPM)
- ACSF2: (cell type enhanced, 135.8 nCPM)
- SLC35B4 (solute carrier family 35 member B4): (cell type enhanced, 140.1 nCPM)
- TMED9: (cell type enhanced, 608.7 nCPM)
- BRIX1: (cell type enhanced, 156.7 nCPM)
- TDRP: (cell type enhanced, 260.9 nCPM)
- PLK1: (cell type enhanced, 36.7 nCPM)
- SOD3 (superoxide dismutase 3): (cell type enhanced, 258.2 nCPM)
- NME6: (cell type enhanced, 61.1 nCPM)
- SEMA4C: (cell type enhanced, 51.2 nCPM)
- MMP15: (cell type enhanced, 64.3 nCPM)
- FJX1: (cell type enhanced, 34.0 nCPM)
- MB21D2: (cell type enhanced, 319.0 nCPM)
- TENM3: (cell type enhanced, 2024.1 nCPM)
- RHBDD3: (cell type enhanced, 67.2 nCPM)
- NUTF2: (cell type enhanced, 224.1 nCPM)
- CDCA4: (cell type enhanced, 95.5 nCPM)
- POLR2G (RNA polymerase II subunit G): (cell type enhanced, 268.6 nCPM)
- BIN2: (cell type enhanced, 153.0 nCPM)
- MSX2: (cell type enhanced, 198.8 nCPM)
- SLC5A6: (cell type enhanced, 133.6 nCPM)
- CCNA2: (cell type enhanced, 53.1 nCPM)
- ESRP2: (cell type enhanced, 46.9 nCPM)
- BAG2 (BAG cochaperone 2): (cell type enhanced, 101.3 nCPM)
- APEH: (cell type enhanced, 99.8 nCPM)
- GLI3: (cell type enhanced, 176.6 nCPM)
- MED16 (mediator complex subunit 16): (cell type enhanced, 57.3 nCPM)
- SERPINH1: (cell type enhanced, 254.6 nCPM)
- CDK1: (cell type enhanced, 83.8 nCPM)
- RPIA: (cell type enhanced, 289.4 nCPM)
- RMI2: (cell type enhanced, 150.6 nCPM)
- CDKN1C (cyclin dependent kinase inhibitor 1C): (cell type enhanced, 146.7 nCPM)
- SIAH2: (cell type enhanced, 274.3 nCPM)
- COASY: (cell type enhanced, 105.9 nCPM)
- PRC1: (cell type enhanced, 25.7 nCPM)
- IL1RAPL2: (cell type enhanced, 243.1 nCPM)
- PCOLCE2 (procollagen C-endopeptidase enhancer 2): (cell type enhanced, 216.4 nCPM)
- TK1: (cell type enhanced, 100.0 nCPM)
- PGAP2: (cell type enhanced, 107.7 nCPM)
- GCNT4: (cell type enhanced, 71.1 nCPM)
- TBL1X: (cell type enhanced, 696.7 nCPM)
- CROT: (cell type enhanced, 222.8 nCPM)
- PPP1R13L: (cell type enhanced, 153.5 nCPM)
- BCAM: (cell type enhanced, 899.4 nCPM)
- SNRPG: (cell type enhanced, 670.2 nCPM)
- XKR8: (cell type enhanced, 71.0 nCPM)
- BEX3: (cell type enhanced, 1863.6 nCPM)
- PMPCA: (cell type enhanced, 125.9 nCPM)
- P2RX4: (cell type enhanced, 177.3 nCPM)
- MRPL49: (cell type enhanced, 71.9 nCPM)
- DPRX: (cell type enhanced, 1.5 nCPM)
- TMUB1: (cell type enhanced, 107.1 nCPM)
- HNRNPA1L3: (cell type enhanced, 69.5 nCPM)
- PNP: (cell type enhanced, 471.8 nCPM)
- UNG: (cell type enhanced, 76.2 nCPM)
- MPDU1: (cell type enhanced, 142.0 nCPM)
- TIGD2 (tigger transposable element derived 2): (cell type enhanced, 18.7 nCPM)
- WNT7A: (cell type enhanced, 87.9 nCPM)
- MAP7D2: (cell type enhanced, 161.5 nCPM)
- SLC66A1: (cell type enhanced, 31.4 nCPM)
- LGR5: (group enriched, 330.0 nCPM)
- NAA11: (cell type enhanced, 56.0 nCPM)
- AP1S1: (cell type enhanced, 196.6 nCPM)
- TMED1: (cell type enhanced, 132.9 nCPM)
- S1PR3: (cell type enhanced, 26.2 nCPM)
- PRSS12: (cell type enhanced, 80.0 nCPM)
- RFC2: (cell type enhanced, 82.7 nCPM)
- RCE1: (cell type enhanced, 62.0 nCPM)
- ECHS1: (cell type enhanced, 583.4 nCPM)
- GAA: (cell type enhanced, 200.7 nCPM)
- PAICS: (cell type enhanced, 178.0 nCPM)
- PSMB3 (proteasome 20S subunit beta 3): (cell type enhanced, 483.1 nCPM)
- CCNB1: (cell type enhanced, 117.2 nCPM)
- POP7: (cell type enhanced, 169.1 nCPM)
- SPINT1: (cell type enhanced, 1470.5 nCPM)
- GLDC: (cell type enhanced, 191.3 nCPM)
- CTSC: (cell type enhanced, 535.3 nCPM)
- MESD: (cell type enhanced, 411.3 nCPM)
- ZDHHC12 (zDHHC palmitoyltransferase 12): (cell type enhanced, 215.2 nCPM)
- EPN3: (cell type enhanced, 89.5 nCPM)
- MRPS26: (cell type enhanced, 223.6 nCPM)
- HMMR: (cell type enhanced, 51.0 nCPM)
- PSMB6 (proteasome 20S subunit beta 6): (cell type enhanced, 694.1 nCPM)
- ASS1: (cell type enhanced, 239.4 nCPM)
- ADH5: (cell type enhanced, 348.5 nCPM)
- RAB7B: (cell type enhanced, 48.1 nCPM)
- GJA5: (group enriched, 160.2 nCPM)
- EID2: (cell type enhanced, 57.7 nCPM)
- SMIM43: (cell type enhanced, 22.6 nCPM)
- OR52E5 (olfactory receptor family 52 subfamily E member 5): (cell type enhanced, 3.1 nCPM)
- KANK1: (cell type enhanced, 1022.3 nCPM)
- CYP11A1: (cell type enhanced, 25.1 nCPM)
- LRPAP1 (LDL receptor related protein associated protein 1): (cell type enhanced, 669.8 nCPM)
- SLC30A2: (cell type enhanced, 41.8 nCPM)
- MCM5: (cell type enhanced, 178.9 nCPM)
- POC1A: (cell type enhanced, 26.9 nCPM)
- LCMT1: (cell type enhanced, 247.6 nCPM)
- FLT1: (cell type enhanced, 308.8 nCPM)
- MEST: (group enriched, 1091.7 nCPM)
- EIF2AK1: (cell type enhanced, 295.1 nCPM)
- LAMB1: (cell type enhanced, 250.6 nCPM)
- SOX14: (cell type enhanced, 25.2 nCPM)
- SLC6A4: (cell type enhanced, 250.2 nCPM)
- ABT1: (cell type enhanced, 109.6 nCPM)
- SHISA5: (cell type enhanced, 336.0 nCPM)
- PPP1CA: (cell type enhanced, 416.0 nCPM)
- CYP2S1: (cell type enhanced, 31.1 nCPM)
- ACADVL: (cell type enhanced, 557.4 nCPM)
- SH3GLB2: (cell type enhanced, 156.1 nCPM)
- DDX28 (DEAD-box helicase 28): (cell type enhanced, 33.1 nCPM)
- HMBS: (cell type enhanced, 69.1 nCPM)
- GLMP: (cell type enhanced, 80.1 nCPM)
- MOCS1 (molybdenum cofactor synthesis 1): (cell type enhanced, 46.2 nCPM)
- SKP2: (cell type enhanced, 176.7 nCPM)
- FANCE: (cell type enhanced, 25.8 nCPM)
- ADAMTS19: (cell type enhanced, 256.0 nCPM)
- CLIC3: (cell type enhanced, 812.8 nCPM)
- DACT2 (dishevelled binding antagonist of beta catenin 2): (cell type enhanced, 74.2 nCPM)
- NRP2: (cell type enhanced, 145.2 nCPM)
- TMEM150C (transmembrane protein 150C): (cell type enhanced, 190.1 nCPM)
- SMPDL3A (sphingomyelin phosphodiesterase acid like 3A): (cell type enhanced, 168.3 nCPM)
- FKBP3: (cell type enhanced, 410.8 nCPM)
- PSMD7: (cell type enhanced, 417.4 nCPM)
- NCSTN: (cell type enhanced, 126.2 nCPM)
- RTN2: (cell type enhanced, 166.8 nCPM)
- MMP14 (matrix metallopeptidase 14): (cell type enhanced, 121.7 nCPM)
- NFE2L3: (cell type enhanced, 470.6 nCPM)
- FBN1: (cell type enhanced, 303.0 nCPM)
- ACSS1: (cell type enhanced, 490.1 nCPM)
- CDC20: (cell type enhanced, 77.1 nCPM)
- SLC12A9: (cell type enhanced, 123.7 nCPM)
- AMOT: (cell type enhanced, 83.2 nCPM)
- BSG (basigin (Ok blood group)): (cell type enhanced, 1735.5 nCPM)
- WDR18: (cell type enhanced, 102.1 nCPM)
- MRPL44: (cell type enhanced, 114.3 nCPM)
- SPG21: (cell type enhanced, 252.6 nCPM)
- E2F4: (cell type enhanced, 136.3 nCPM)
- NFU1: (cell type enhanced, 189.4 nCPM)
- MGST3: (cell type enhanced, 2622.1 nCPM)
- HYAL4: (cell type enhanced, 19.3 nCPM)
- MYH10: (cell type enhanced, 378.9 nCPM)
- ELAC2: (cell type enhanced, 75.7 nCPM)
- SNX17: (cell type enhanced, 204.5 nCPM)
- TTPA: (cell type enhanced, 43.2 nCPM)
- RHOBTB1: (cell type enhanced, 510.3 nCPM)
- QARS1: (cell type enhanced, 237.9 nCPM)
- LRATD1: (cell type enhanced, 198.5 nCPM)
- AP1M2: (cell type enhanced, 141.6 nCPM)
- PCDH11X: (cell type enhanced, 410.4 nCPM)
- SLC25A5: (cell type enhanced, 1253.6 nCPM)
- SIGLEC6: (group enriched, 204.1 nCPM)
- CHPF: (cell type enhanced, 189.1 nCPM)
- PPP4C: (cell type enhanced, 358.5 nCPM)
- SMUG1 (single-strand-selective monofunctional uracil-DNA glycosylase 1): (cell type enhanced, 106.7 nCPM)
- SNRPC: (cell type enhanced, 281.3 nCPM)
- OR2T8: (cell type enhanced, 1.7 nCPM)
- APELA: (cell type enhanced, 39.0 nCPM)
- TMEM229A: (cell type enhanced, 3.7 nCPM)
- SMS (spermine synthase): (cell type enhanced, 795.7 nCPM)
- MRPL15: (cell type enhanced, 189.6 nCPM)
- ADAMTSL4: (cell type enhanced, 174.5 nCPM)
- EOLA1 (endothelium and lymphocyte associated ASCH domain 1): (cell type enhanced, 34.1 nCPM)
- TARBP2: (cell type enhanced, 54.7 nCPM)
- DMAP1 (DNA methyltransferase 1 associated protein 1): (cell type enhanced, 88.6 nCPM)
- MINDY4B: (cell type enhanced, 1.2 nCPM)
- DDB1: (cell type enhanced, 391.0 nCPM)
- MOB4: (cell type enhanced, 169.7 nCPM)
- AMELY: (cell type enhanced, 2.3 nCPM)
- GPX3 (glutathione peroxidase 3): (cell type enhanced, 636.0 nCPM)
- SYT7: (cell type enhanced, 79.2 nCPM)
- FAAP24 (FA core complex associated protein 24): (cell type enhanced, 14.6 nCPM)
- MAB21L3: (cell type enhanced, 21.5 nCPM)
- BEX4: (cell type enhanced, 354.6 nCPM)
- APOBEC3H: (cell type enhanced, 7.9 nCPM)
- BMP7: (cell type enhanced, 219.6 nCPM)
- ISYNA1: (cell type enhanced, 1351.8 nCPM)
- GGH: (cell type enhanced, 652.2 nCPM)
- FUCA1: (cell type enhanced, 240.8 nCPM)
- FIBCD1: (cell type enhanced, 16.1 nCPM)
- ERAL1 (Era like 12S mitochondrial rRNA chaperone 1): (cell type enhanced, 80.5 nCPM)
- HS6ST2: (cell type enhanced, 278.9 nCPM)
- TEDC2: (cell type enhanced, 15.0 nCPM)
- XAGE3: (group enriched, 2352.9 nCPM)
- STOML2: (cell type enhanced, 276.0 nCPM)
- RAD1: (cell type enhanced, 96.9 nCPM)
- PSMB7 (proteasome 20S subunit beta 7): (cell type enhanced, 551.5 nCPM)
- SLC22A11: (group enriched, 836.1 nCPM)
- PRPF19: (cell type enhanced, 117.6 nCPM)
- SLC25A11: (cell type enhanced, 155.1 nCPM)
- HSPE1: (cell type enhanced, 875.6 nCPM)
- TIMM8A (translocase of inner mitochondrial membrane 8A): (cell type enhanced, 44.7 nCPM)
- FARSA: (cell type enhanced, 106.6 nCPM)
- P3H1: (cell type enhanced, 63.0 nCPM)
- PEG3: (cell type enhanced, 14.5 nCPM)
- ADRB1: (cell type enhanced, 99.7 nCPM)
- HMGB3: (cell type enhanced, 372.1 nCPM)
- CNPY2: (cell type enhanced, 199.2 nCPM)
- COMT (catechol-O-methyltransferase): (cell type enhanced, 1150.1 nCPM)
- PHF5A: (cell type enhanced, 109.1 nCPM)
- ATP6V1C2 (ATPase H+ transporting V1 subunit C2): (cell type enhanced, 240.5 nCPM)
